# histone H4R3 methyltransferase activity

Organism: Rattus norvegicus
Source: Gene Ontology annotations
Aspect: molecular function
Evidence codes: IEA electronic annotation; ISO sequence orthology; ISS sequence or structural similarity

Catalysis of the reaction: S-adenosyl-L-methionine + (histone H4)-arginine (position 3) = S-adenosyl-L-homocysteine + (histone H4)-N-methyl-arginine (position 3). This reaction is the addition of a methyl group to the arginine residue at position 3 of histone H4, producing histone H4R3me.

Genes annotated directly (5):
- Prmt1 (protein arginine methyltransferase 1): enables, ISS; ISO
- Prmt3 (protein arginine methyltransferase 3): enables, ISO
- Prmt5 (protein arginine methyltransferase 5): enables, IEA; ISO
- Prmt6 (protein arginine methyltransferase 6): enables, IEA; ISO
- Prmt7 (protein arginine methyltransferase 7): enables, ISS; IEA; ISO

Identifier: GO:0044020
Synonyms: histone H4KR3 methylation; histone H4R3 arginine methylase activity; histone methylase activity (H4-R3 specific); histone methyltransferase activity (H4-R3 specific); histone-arginine N-methyltransferase activity (H4-R3 specific)
Parent terms: is a protein-arginine N-methyltransferase activity; is a histone H4 methyltransferase activity
